LINC00173 (Homo sapiens): relations recorded in MSigDB transcription factor motif sets

LINC00173 has its expression controlled by CUX1; EN1; FOXF2; FOXO1; FOXO3; FOXO4; FOXQ1; HMGA1; HNF1A; HSF1; IRF7; MEIS1; ZHX2.